GO term: calcium ion transmembrane transport
Species: Bos taurus
Database: Gene Ontology annotations
Description: A process in which a calcium ion is transported from one side of a membrane to the other by means of some agent such as a transporter or pore.
Identifier: GO:0070588
Synonyms: calcium ion membrane transport; transmembrane calcium transport
Parent terms: is a calcium ion transport; is a monoatomic cation transmembrane transport
Child terms with annotated genes: mitochondrial calcium ion transmembrane transport (16); calcium ion transmembrane transport via high voltage-gated calcium channel (1); calcium ion transmembrane import into cytosol (55); calcium ion export across plasma membrane (4)
Aspect: biological process
Evidence codes: IBA biological aspect of ancestor; IDA direct assay; IEA electronic annotation; ISS sequence or structural similarity

Genes annotated directly (9):
- ANXA1 (annexin A1): involved in, IDA PMID:9299392; IEA
- ANXA2 (annexin A2): involved in, IDA PMID:9299392; IEA
- ANXA6 (annexin A6): involved in, IDA PMID:9299392
- CACNA1C (calcium voltage-gated channel subunit alpha1 C): involved in, IEA; ISS
- CACNB2 (calcium voltage-gated channel auxiliary subunit beta 2): involved in, IEA; ISS
- P2RX4 (purinergic receptor P2X 4): involved in, ISS; IBA; IEA
- PKD2 (polycystin 2, transient receptor potential cation channel): involved in, ISS
- SLC8A1 (solute carrier family 8 member A1): involved in, IEA; ISS
- TMCO1 (transmembrane and coiled-coil domains 1): involved in, ISS

Genes annotated directly: involved in, IEA (79):
- CATSPER2 (cation channel sperm associated 2)
- CACNA1A (calcium voltage-gated channel subunit alpha1 A)
- TMC2 (transmembrane channel like 2)
- TMEM37 (transmembrane protein 37)
- GRIN2A (glutamate ionotropic receptor NMDA type subunit 2A)
- CACNG3 (calcium voltage-gated channel auxiliary subunit gamma 3)
- ATP2B4 (ATPase plasma membrane Ca2+ transporting 4)
- CACNG7 (calcium voltage-gated channel auxiliary subunit gamma 7)
- CACNA2D1 (calcium voltage-gated channel auxiliary subunit alpha2delta 1)
- FAIM2 (Fas apoptotic inhibitory molecule 2)
- CACNA1F (calcium voltage-gated channel subunit alpha1 F)
- CATSPER4 (cation channel sperm associated 4)
- LOC101904413 (polycystin family receptor for egg jelly)
- CALHM1 (calcium homeostasis modulator 1)
- TRPM6 (transient receptor potential cation channel subfamily M member 6)
- CACNA1G (calcium voltage-gated channel subunit alpha1 G)
- GRIN1 (glutamate ionotropic receptor NMDA type subunit 1)
- PANX3 (pannexin 3)
- TRPC5 (transient receptor potential cation channel subfamily C member 5)
- TRPA1 (transient receptor potential cation channel subfamily A member 1)
- ATP2A2 (ATPase sarcoplasmic/endoplasmic reticulum Ca2+ transporting 2)
- TRPM7 (transient receptor potential cation channel subfamily M member 7)
- SLC30A1 (solute carrier family 30 member 1)
- CACNA1D (calcium voltage-gated channel subunit alpha1 D)
- TMBIM6 (transmembrane BAX inhibitor motif containing 6)
- SLC8A3 (solute carrier family 8 member A3)
- GRINA (glutamate ionotropic receptor NMDA type subunit associated protein 1)
- SLC8A2 (solute carrier family 8 member A2)
- CACNG2 (calcium voltage-gated channel auxiliary subunit gamma 2)
- CACNB3 (calcium voltage-gated channel auxiliary subunit beta 3)
- CACNA2D3 (calcium voltage-gated channel auxiliary subunit alpha2delta 3)
- CACNG5 (calcium voltage-gated channel auxiliary subunit gamma 5)
- EDNRB (endothelin receptor type B)
- ATP2C2 (ATPase secretory pathway Ca2+ transporting 2)
- EDNRA (endothelin receptor type A)
- SCN11A (sodium voltage-gated channel alpha subunit 11)
- CACNA1I (calcium voltage-gated channel subunit alpha1 I)
- MCOLN1 (mucolipin TRP cation channel 1)
- TMC1 (transmembrane channel like 1)
- ORAI3 (ORAI calcium release-activated calcium modulator 3)
- CACNG8 (calcium voltage-gated channel auxiliary subunit gamma 8)
- CATSPER1 (cation channel sperm associated 1)
- GRM7 (glutamate metabotropic receptor 7)
- RYR1 (ryanodine receptor 1)
- ITPR3 (inositol 1,4,5-trisphosphate receptor type 3)
- CACNA1S (calcium voltage-gated channel subunit alpha1 S)
- ITPR1 (inositol 1,4,5-trisphosphate receptor type 1)
- TRPM2 (transient receptor potential cation channel subfamily M member 2)
- RYR3 (ryanodine receptor 3)
- CACNG4 (calcium voltage-gated channel auxiliary subunit gamma 4)
- PKD1L3 (polycystin 1 like 3, transient receptor potential channel interacting)
- CACNB1 (calcium voltage-gated channel auxiliary subunit beta 1)
- CATSPER3 (cation channel sperm associated 3)
- A0AAA9S9T4
- ATP2B1 (ATPase plasma membrane Ca2+ transporting 1)
- TRPV6 (transient receptor potential cation channel subfamily V member 6)
- OPRM1 (opioid receptor mu 1)
- CACNA1B (calcium voltage-gated channel subunit alpha1 B)
- GRIN3B (glutamate ionotropic receptor NMDA type subunit 3B)
- CACNB4 (calcium voltage-gated channel auxiliary subunit beta 4)
- PKD1 (polycystin 1, transient receptor potential channel interacting)
- PKD2L1 (polycystin 2 like 1, transient receptor potential cation channel)
- ORAI2 (ORAI calcium release-activated calcium modulator 2)
- ITPR2 (inositol 1,4,5-trisphosphate receptor type 2)
- RYR2 (ryanodine receptor 2)
- TRPM3 (transient receptor potential cation channel subfamily M member 3)
- TRPM4 (transient receptor potential cation channel subfamily M member 4)
- TRPV2 (transient receptor potential cation channel subfamily V member 2)
- ATP2B2 (ATPase plasma membrane Ca2+ transporting 2)
- STIM2 (stromal interaction molecule 2)
- ORAI1 (ORAI calcium release-activated calcium modulator 1)
- F1MLH0
- EDN1 (endothelin 1)
- TRPV4 (transient receptor potential cation channel subfamily V member 4)
- TRPV5 (transient receptor potential cation channel subfamily V member 5)
- NCS1 (neuronal calcium sensor 1)
- CACNG1 (calcium voltage-gated channel auxiliary subunit gamma 1)
- CACNA1E (calcium voltage-gated channel subunit alpha1 E)
- CACHD1 (cache domain containing 1)

Genes annotated directly: involved in, IEA; IBA (6):
TRPC2, TRPC3, TRPC1, TRPC7, TRPC4, TRPC6

Genes annotated directly: involved in, IBA (9):
- P2RX2 (purinergic receptor P2X 2)
- TRPM8 (transient receptor potential cation channel subfamily M member 8)
- TMEM165 (transmembrane protein 165)
- P2RX1 (purinergic receptor P2X 1)
- P2RX6 (purinergic receptor P2X 6)
- ATP2A1 (ATPase sarcoplasmic/endoplasmic reticulum Ca2+ transporting 1)
- ATP2A3 (ATPase sarcoplasmic/endoplasmic reticulum Ca2+ transporting 3)
- ATP2C1 (ATPase secretory pathway Ca2+ transporting 1)
- P2RX7 (purinergic receptor P2X 7)

Genes annotated directly: involved in, IBA; IEA (5):
SLC24A2 SLC24A4 SLC24A1 SLC24A3 SLC24A5

Complexes and other annotated entities (1):
- Cav1.2 voltage-gated calcium channel complex, CACNA2D1-CACNB2 variant: involved in, ISS

Further genes annotated to more specific terms (48):
SELENON F2R CCR5 PLCB4 TRPV3 TRPM1 TMEM38A MAIP1 GRIN2B E1B863 PLCG2 PLCG1 NOL3 MICU1 TMEM65 SLC8B1 LCK MCU IBTK GP5 ERO1A GP9 GRIN2D AFG3L2 FGF2
SMDT1 HSPA9 TPCN2 TRPV1 LETM2 MICU2 HTR2A PLCB1 LETM1 VDAC1 MICU3 TMEM38B PTPRC GRIN2C SLC35G1 MCUR1 PLCL2 DDIT3 FKBP1B FKBP1A HTR2B CCL3 GP1BA
